Relations of Homo sapiens ATP5PD in MSigDB transcription factor motif sets, through Pathway Commons

ATP5PD has its expression controlled by ELF2; ETS2; FOXM1; GTF3A; IRF8; KLF12; REPIN1; RORA; SPI1; STAT5A; STAT5B; TFAP2A; TFAP2C; YY1.